Disease: X-linked hypophosphatemic rickets
Species: Danio rerio
Database: Alliance of Genome Resources disease annotations
Description: A rickets that has material basis in X-linked mutations in the PHEX gene that lead to increased circulating levels of FGF-23, a phosphate-regulating hormone (phosphatonin), that leads to reduced renal phosphate reabsorption and consequently abnormal bone mineralization.
Identifier: DOID:0050445
Synonyms: FAMILIAL X-LINKED HYPOPHOSPHATEMIC VITAMIN D REFRACTORY RICKETS; XLH; XLHR; X-linked dominant hypophosphatemic rickets; X-linked hypophosphatemia; X-linked vitamin D resistant rickets
Parent terms: is a X-linked dominant disease; is a Familial Hypophosphatemic Rickets
Evidence codes: IEA electronic annotation

Associated genes (5):
- fam20ca (FAM20C golgi associated secretory pathway kinase a): marker via orthology, IEA based on FAM20C (Hsa)
- fam20cb (FAM20C golgi associated secretory pathway kinase b): marker via orthology, IEA based on FAM20C (Hsa)
- fgf2 (fibroblast growth factor 2): implicated via orthology, IEA based on FGF2 (Hsa)
- fgf23 (fibroblast growth factor 23): implicated via orthology, IEA based on FGF23 (Hsa)
- phex (phosphate regulating endopeptidase homolog, X-linked): implicated via orthology, IEA based on PHEX (Hsa), Phex (Mmu)
